Organism: Xenopus tropicalis
Source: Alliance of Genome Resources disease annotations
Evidence codes: IEA electronic annotation

Associated genes (1):
- ehmt1 (euchromatic histone-lysine N-methyltransferase 1): implicated via orthology, IEA based on EHMT1 (Hsa)

Further genes annotated to more specific terms (3):
- kmt2d (lysine methyltransferase 2D)
- ehmt2 (euchromatic histone-lysine N-methyltransferase 2)
- kmt2c (lysine methyltransferase 2C)

Disease: Kleefstra syndrome
A syndrome that is characterized by developmental delay and intellectual disability, severely limited or absent speech, and weak muscle tone.
Identifier: DOID:0080597
Parent terms: is a intellectual disability; is a congenital heart disease; is a syndrome; is a Craniofacial Abnormalities
Child terms with annotated genes: Kleefstra syndrome 1 (2); Kleefstra syndrome 2 (2)
